congenital muscular dystrophy-dystroglycanopathy type A13
Mus musculus, Alliance of Genome Resources disease annotations

A congenital muscular dystrophy-dystroglycanopathy type A that has material basis in homozygous or compound heterozygous mutation in B4GAT1 on 11q13.2.

Identifier: DOID:0111238
Synonyms: congenital muscular dystrophy-dystroglycanopathy with brain and eye anomalies type A13; MDDGA13; muscular dystrophy-dystroglycanopathy (congenital with brain and eye anomalies), Type A, 13; Walker-Warburg syndrome or muscle-eye-brain disease, B3GNT1-related; Walker-Warburg syndrome or muscle-eye-brain disease, B4GAT1-related; Walker-Warburg syndrome or muscle-eye-brain disease, B4GNT1-related
Parent terms: is a congenital muscular dystrophy-dystroglycanopathy type A
Evidence codes: IEA electronic annotation

Associated genes (1):
- B4gat1 (beta-1,4-glucuronyltransferase 1): implicated via orthology, IEA based on B4GAT1 (Hsa)
